# NKX2-8 (NK2 homeobox 8)

Organism: Homo sapiens
Source: ChEA3 tissue library, lung
Content: genes co-expressed with the factor in samples of this tissue

Co-expressed genes (300):
HAPLN2, DHX37, ADRA2C, CALR3, AC145212.1, WDR4, MCIDAS, KCNK15, PKMYT1, GBX2, CKS1B, TFAP2A, RTEL1, CTB-60B18.22, CT62, TRMT11, CCDC137, OR8B9P, BCL2L12, RP11-474G23.1, OR10AE3P, WDR70, HJURP, RP11-49P4.7, SF3B4,
H2BC13, MYBBP1A, AC005307.3, PIP5K1A, H3C8, GPHN, AURKB, RP11-96L14.8, RPS6KB2, ATXN7L2, EXOSC3, DAP3, RAD54L, CTD-2139B15.1, RCC1, CHTF18, KREMEN2, TEKT4P2, RFC5, UFSP1, KIF4B, H2AC11, PITX3, LRPPRC, DDX12P,
ALG8, GAPDH, NAGS, NUP35, EMG1, RPS21, RAD51AP1, ANKRD63, VSIG8, RP11-109L13.5, PPAN, ACAD9, DNAJC11, MECR, TROAP, CDCA3, AC006486.9, H2AC3P, SLC45A1, RMND1, VAX2, H2BC4, UBE2S, UNCX, RTKN,
TRMT61A, ZNRF2P3, C19orf81, USP39, BRME1, VARS1, RRM2, TRAIP, FADD, AF131216.1, DDX27, IPO4, H2AC10P, GSC, RNF31, AJM1, RBM15, RP5-862P8.3, CTPS1, TEDC1, CTB-14A14.2, UBE2C, AC018712.2, SRP54, BOLA2P1,
NOP2, PFDN6, RRP7BP, GARIN5A, AC006538.4, RBM19, ZNF593, CDC6, CRH, H2BC7, IQGAP3, KIFC1, SACK1D, PMS2P4, PYCR3, ALYREF, PUS1, IGHMBP2, UTP14A, PEX14, FOXL2, RP11-305F5.2, KCNQ5, CCDC61, REEP4,
ETV4, MNAT1, RRP9, WRAP53, MELK, RP11-815I9.5, RPL35, CDCA8, RPL23AP94, TFAP2C, NDOR1, MRPS30, ZNF687, MAGOHB, RP11-707M1.1, CTNNBL1, ANKRD39, ID3, MRPL12, C8orf33, CHCHD6, MRPL38, PTCD3, DDX31, ABCC11,
CTB-60B18.23, ISL2, MMP17, BUB1, RP11-77K12.1, RP11-475E11.9, UBE2T, TK1, LIPT2, MAGOH, HROB, PSMD1, DNAAF19, NSUN2, B9D1, SRSF9, TAF13, SMG5, CIP2A, PPP1CA, RFC3, RP11-53M11.5, CDC45, RP11-1021N1.1, KHDC4,
TMEM259, ANGPTL6, CDCA2, SART3, HNRNPAB, NOC4L, NMT1, PANK4, GRIN1, TMEM177, PPAT, KLF2P3, NTHL1, GJB7, TGIF1, NCAPG2, RP11-390G14.1, SLCO4A1, PHOSPHO2, RP11-977G19.10, RP11-22B23.1, TEAD4, AC141586.5, INO80B, SNRPA,
RP1-169K13.3, HOXD11, TCHH, COA4, BP-2171C21.6, TDRKH, ELAC2, CLTA, DAMA-236L13.20, LNP1, RNGTT, ECI1, PPIA, H2BC15, REXO4, IGF2BP3, PHF20, CLNS1A, BRMS1L, GSS, MAP3K14, MTX1, ZNF696, MYO19, ZNF786,
C5orf34, MSH2, RHBDD3, AC004987.10, DUS1L, CDX2, WDR3, PLEKHN1, GAD1, METTL25B, EEF1A2, ADCK5, RUVBL1, CRTC2, LHX5, THUMPD2, PMS2, HOXC10, SYCP2L, USP21, DBF4B, PRKDC, ADGRF3, IFT80, H4C3,
VPS72, AL121578.7, CLPB, CCDC142, MRPL9, FANCG, ST7L, COX6A1, GATA4, EPN3, IER5L, PARP2, TARS2, MTNR1A, FIGNL2, ZC3HC1, RPS15AP16, CBX8, DDN, PRMT5, FBXL6, WT1, TRAP1, TIMM9, ARL14,
RAD1, DIAPH3, NHP2, FZR1, TELO2, HNRNPC, PUS7, CCR10, METTL1, ARHGEF39, C1orf122, FBF1, RBM39, SLX9, POLD1, NUDT8, KCTD13, GALNT14, NCAPH, NPY, NUP155, GPS1, LARS2, POLR1E, TIGAR
